microRNA set: AUGCACC
Species: Homo sapiens
Database: miEAA, miRBase Seed family mature

microRNAs (2):
- hsa-miR-501-3p
- hsa-miR-502-3p
